Compound: dutasteride
Species: Homo sapiens
Database: Probes & Drugs

Targets (7):
- ABCB11 (ATP binding cassette subfamily B member 11): biochemical pActivity 4.85; cellular pActivity 4.53
- GLRA1 (glycine receptor alpha 1): cellular pActivity 6.48
- KEAP1 (kelch like ECH associated protein 1): biochemical pActivity 5.55
- NFE2L2 (NFE2 like bZIP transcription factor 2): biochemical pActivity 5.55
- SRD5A1 (steroid 5 alpha-reductase 1): inhibitor; biochemical pActivity 8.4
- SRD5A2 (steroid 5 alpha-reductase 2): inhibitor; drug target
- SRD5A3 (steroid 5 alpha-reductase 3): inhibitor; drug target
